acute myocarditis
Rattus norvegicus, Rat Genome Database disease ontology annotations

Identifier: DOID:3951
Parent terms: is a myocarditis
Child terms with annotated genes: septic myocarditis (1)
Evidence codes: ISO sequence orthology

Genes annotated directly (3):
- Cd274 (CD274 molecule): ISO PMID:17434153
- Cd40 (CD40 molecule): ISO PMID:9495297
- Pdcd1 (programmed cell death 1): severity, ISO PMID:17434153 | treatment, ISO PMID:17434153

Further genes annotated to more specific terms (1):
- Prkaa2 (protein kinase AMP-activated catalytic subunit alpha 2)
